Organism: Candida dubliniensis CD36
Source: Gene Ontology annotations
Aspect: biological process
Evidence codes: IEA electronic annotation

Genes annotated directly (1):
- RIM15 (protein kinase): acts upstream of or within, IEA

GO term: regulation of mitotic cytokinesis, division site positioning
Any process that modulates the frequency, rate or extent of mitotic cytokinesis, division site positioning.
Identifier: GO:1902472
Synonyms: regulation of mitotic cytokinesis, site selection
Parent terms: is a regulation of mitotic cytokinetic process; is a regulation of cytokinesis, site selection
Regulates: regulates mitotic cytokinesis, division site positioning
